Organism: Dictyostelium discoideum
Source: Gene Ontology annotations
Aspect: biological process
Evidence codes: IEA electronic annotation

Genes annotated directly (3):
- DDB_G0267834 (hypothetical protein): involved in, IEA
- DDB_G0279211 (cobalamin-independent methionine synthase): involved in, IEA
- mtr (5-methyltetrahydrofolate:L-homocysteine S-methyltransferase): involved in, IEA

GO term: L-methionine salvage
Any process that generates L-methionine from derivatives of it, without de novo synthesis.
Identifier: GO:0071267
Parent terms: is a amino acid salvage; is a L-methionine biosynthetic process
